# ataxia telangiectasia

Organism: Drosophila melanogaster
Source: Alliance of Genome Resources disease annotations
Evidence codes: IEA electronic annotation

An autosomal recessive cerebellar ataxia that is characterized by cerebellar ataxia, telangiectases, immune defects, and a predisposition to malignancy and that has material basis in homozygous or compound heterozygous mutation in the ATM gene on chromosome 11q22.

Associated genes (5):
- Hsc70-4 (Heat shock protein 70 cognate 4): implicated, CEA (tefu<Δ11>|P{Hsc70-4.14}unspecified) PMID:15296752; CEA (tefu<Δ356>|P{Hsc70-4.14}unspecified) PMID:15256487; CEA (tefu<Δ356>|P{Hsc70-4.14}unspecified) PMID:15296752; 2 more
- mei-41 (meiotic 41): implicated, CEA (P{GD11950}unspecified|P{KK101792}unspecified) PMID:26000719 | implicated via orthology, IEA based on MEC1 (Sce)
- p53 (p53): implicated, CEC (P{UAS-p53.R155H.Ex}unspecified) PMID:15296752
- HDAC4 (Histone deacetylase 4): marker via orthology, IEA based on HDAC4 (Hsa)
- tefu (telomere fusion): implicated, CEA (tefu<unspecified>) PMID:15256487; CEA (P{UAS-tefu.RNAi}unspecified) PMID:18408079; CEA (tefu<atm-6>) PMID:15296750; 18 more | implicated via orthology, IEA based on ATM (Hsa), Atm (Mmu), Atm (Rno), TEL1 (Sce)

Further genes annotated to more specific terms (4):
mre11, PCNA, PCNA2, PNKP

Identifier: DOID:12704
Synonyms: AT; AT1; ataxia telangiectasia syndrome; Boder-Sedgwick syndrome; cerebello-oculocutaneous telangiectasia; Louis-Bar syndrome
Parent terms: is a autosomal recessive cerebellar ataxia; is a telangiectasis; is a primary immunodeficiency disease; is a Neurocutaneous Syndromes; is a DNA Repair-Deficiency Disorders
Child terms with annotated genes: ataxia-oculomotor apraxia 4 (1); Ataxia Telangiectasia Like Disorder (3)
